Organism: Homo sapiens
Source: Enrichr library COMPARTMENTS Curated 2025
Set type: proteins located in a subcellular compartment
Resource: https://compartments.jensenlab.org/Search

Genes (48):
- ABLIM1 (actin binding LIM protein 1)
- ABLIM3 (actin binding LIM protein family member 3)
- ACTA1 (actin alpha 1, skeletal muscle)
- ACTL8 (actin like 8)
- ACTN1 (actinin alpha 1)
- AMOT (angiomotin)
- CNN2 (calponin 2)
- CORO1B (coronin 1B)
- DAAM1 (dishevelled associated activator of morphogenesis 1)
- FAM107A (family with sequence similarity 107 member A)
- FBLIM1 (filamin binding LIM protein 1)
- FSCN1 (fascin actin-bundling protein 1)
- LDB3 (LIM domain binding 3)
- LIMA1 (LIM domain and actin binding 1)
- LIMCH1 (LIM and calponin homology domains 1)
- LPP (LIM domain containing preferred translocation partner in lipoma)
- LUZP1 (leucine zipper protein 1)
- MYH10 (myosin heavy chain 10)
- MYH9 (myosin heavy chain 9)
- MYL12B (myosin light chain 12B)
- MYL9 (myosin light chain 9)
- MYLK (myosin light chain kinase)
- NEBL (nebulette)
- PALLD (palladin, cytoskeletal associated protein)
- PDLIM1 (PDZ and LIM domain 1)
- PDLIM2 (PDZ and LIM domain 2)
- PDLIM3 (PDZ and LIM domain 3)
- PDLIM4 (PDZ and LIM domain 4)
- PDLIM5 (PDZ and LIM domain 5)
- PDLIM7 (PDZ and LIM domain 7)
- PGM5 (phosphoglucomutase 5)
- PRICKLE4 (prickle planar cell polarity protein 4)
- PTK2 (protein tyrosine kinase 2)
- PXDN (peroxidasin)
- SEPTIN11 (septin 11)
- SEPTIN12 (septin 12)
- SEPTIN7 (septin 7)
- SEPTIN9 (septin 9)
- SIPA1L3 (signal induced proliferation associated 1 like 3)
- SORBS1 (sorbin and SH3 domain containing 1)
- SYNPO (synaptopodin)
- SYNPO2 (synaptopodin 2)
- TPM1 (tropomyosin 1)
- TPM3 (tropomyosin 3)
- TPM4 (tropomyosin 4)
- TRIP6 (thyroid hormone receptor interactor 6)
- UNC13D (unc-13 homolog D)
- ZYX (zyxin)

Set: CONTRACTILE ACTIN FILAMENT BUNDLE
